cell division
Candida tropicalis MYA-3404, Gene Ontology annotations

The process resulting in division and partitioning of components of a cell to form more cells; may or may not be accompanied by the physical separation of a cell into distinct, individually membrane-bounded daughter cells.

Identifier: GO:0051301
Parent terms: is a cellular process
Child terms with annotated genes: cytokinesis (23); septum digestion after cytokinesis (19); cell budding (6)
Aspect: biological process
Evidence codes: IEA electronic annotation

Genes annotated directly (1):
- CTF5 (Ctf5p): acts upstream of or within, IEA

Further genes annotated to more specific terms (42):
SEC15, MOB2, BEM1, KRE6, BNR1, IRS4, SOH1, CAS4, CDC3, KIC1, SPA2, SOG2, BUD2, CHT3, RAX2, CDC12, BNI1, CTRG_02518, HYM1, CDC10, IQG1, CRL1, MYO5, TPD3, CRZ1,
INP51, DBF2, SUN41, CDC42, GIN4, PPH21, INT1, RSR1, CHS1, CDC15, ASE1, CLN3, ABG1, CBK1, ENG1, CDC14, TEM1
